# connective

Organism: Drosophila melanogaster
Source: Alliance of Genome Resources curated wild-type expression

A longitudinally oriented fascicle that connects two or more neuromeres.

Genes expressed here (2):
- Map85: (embryonic stage 16, immunohistochemistry) PMID:11578875; (embryonic stage 17, immunohistochemistry) PMID:11578875; 1 more
- Sema1a (Semaphorin 1a): (prepupal stage P4, immunohistochemistry) PMID:12436113; (prepupal stage P3, immunohistochemistry) PMID:12436113

Further genes annotated to more specific terms (59):
Syx1A Gprk2 Rnp4F nolo Hem Cyfip bon dlg1 dlp trio SCAR htl bchs fra Sdc arm Src42A Eph Con Abi ena Fas2 Hel89B esn Wnt5
Appl CadN fog bif Ptp99A scrib sli nrv1 Ten-m spg plx Sac1 Lar nrv2 robo1 Dg alphaTub67C Pak Ten-a Lk6 trx Ptp10D Unc-76 uzip HSPC300
RNaseZ Nrx-1 ap l(2)gl amn Apc sNPF jeb alphaTub84D

Identifier: FBbt:00005104
Synonyms: longitudinal axon tract; longitudinal fascicle; longitudinal fiber
Parent terms: is a fascicle
Child terms with annotated genes: larval longitudinal connective (60)
